GO term: snoRNA guided rRNA pseudouridine synthesis
Species: Macaca mulatta
Database: Gene Ontology annotations
Description: The intramolecular conversion of uridine to pseudouridine in an rRNA molecule during ribosome biogenesis using a snoRNA guide that targets the position of pseudouridylation.
Identifier: GO:0000454
Parent terms: is a rRNA pseudouridine synthesis
Aspect: biological process
Evidence codes: IBA biological aspect of ancestor

Genes annotated directly (1):
- GAR1 (GAR1 ribonucleoprotein): involved in, IBA
